# PMC2785769__F7

Organism: Homo sapiens
Source: Harmonizome dataset PFOCR Pathway Figure Associations 2023
Set type: pathway

Proposed pathways for promotion (A) and progression genes (B) influenced by TLR4 (Pathway Figure Optical Character Recognition, )

Genes (21):
AREG ARG1 CCL5 CCR2 CHST1 CXCL2 EGFR EREG GJA1 HBEGF HMGA1 MYC ODC1 PTHLH RAN S100A8 SPP1 TIMP2 TLR4 TNC UTRN

Study: PMC2785769
Link: https://pfocr.wikipathways.org/figures/PMC2785769__F7.html
